Compound: carmustine
Species: Homo sapiens
Database: DSigDB
Evidence: PubChem bioassay activity

Targets (2):
- ALDH1A1 (aldehyde dehydrogenase 1 family member A1): Potency 3.1623 uM
- NFE2L2 (NFE2 like bZIP transcription factor 2): Ratio Potency (uM) 7.49722 uM
